# Early Childhood Epilepsy, Myoclonic

Organism: Homo sapiens
Source: DisGeNET, curated associations
Class: Disease or Syndrome

Associated genes (8):
- PMP22 (peripheral myelin protein 22): score 0.30; CTD; 1 papers
- POMC (proopiomelanocortin): score 0.30; CTD; 1 papers
- SCN1A (sodium voltage-gated channel alpha subunit 1): score 0.30; CTD; 1 papers
- SCN9A (sodium voltage-gated channel alpha subunit 9): score 0.30; CTD; 0 papers
- STXBP1 (syntaxin binding protein 1): score 0.30; CTD; 1 papers
- RAPGEF2 (Rap guanine nucleotide exchange factor 2): score 0.30; CTD; 1 papers
- TNRC6A (trinucleotide repeat containing adaptor 6A): score 0.30; CTD; 1 papers
- SAMD12 (sterile alpha motif domain containing 12): score 0.30; CTD; 1 papers

UMLS: C0393695
